# Regulation of Peptidyl-Tyrosine Phosphorylation (GO:0050730)

Organism: Homo sapiens
Source: Enrichr library GO Biological Process 2026
Set type: genes annotated to a Gene Ontology biological process
Resource: http://www.geneontology.org/

Genes (28):
- TNK2 (tyrosine kinase non receptor 2)
- CD80 (CD80 molecule)
- SFRP1 (secreted frizzled related protein 1)
- CADM4 (cell adhesion molecule 4)
- ANGPT1 (angiopoietin 1)
- CSPG4 (chondroitin sulfate proteoglycan 4)
- OSM (oncostatin M)
- ANGPT4 (angiopoietin 4)
- EPHA7 (EPH receptor A7)
- EGFR (epidermal growth factor receptor)
- RAP2B (RAP2B, member of RAS oncogene family)
- SFRP2 (secreted frizzled related protein 2)
- CNOT7 (CCR4-NOT transcription complex subunit 7)
- IL6 (interleukin 6)
- LACRT (lacritin)
- THBS4 (thrombospondin 4)
- DMTN (dematin actin binding protein)
- RAP2C (RAP2C, member of RAS oncogene family)
- PDCL3 (phosducin like 3)
- IL11 (interleukin 11)
- FGF7 (fibroblast growth factor 7)
- VEGFB (vascular endothelial growth factor B)
- IL15 (interleukin 15)
- SAMSN1 (SAM domain, SH3 domain and nuclear localization signals 1)
- BANK1 (B cell scaffold protein with ankyrin repeats 1)
- LIF (LIF interleukin 6 family cytokine)
- FGF10 (fibroblast growth factor 10)
- ITGB2 (integrin subunit beta 2)
